PURB (purine rich element binding protein B)
Homo sapiens, ChEA3 tissue library, colon

Content: genes co-expressed with the factor in samples of this tissue

Co-expressed genes (300):
EXOC8, RBAK, ESYT2, SIRT1, ANKIB1, PAPOLA, TNKS2, RLIM, H2AZ2, RBM27, LMBR1, RANBP2, TASOR, ATP13A3, ZNF12, ADNP2, MOB1B, ARPP19, OSBPL8, SDE2, KPNA4, BNIP2, RLF, SOCS5, RYK,
KLHL15, NKRF, MTPN, DYRK1A, PPP4R2, OTUD4, ZNF184, BPNT2, YY1, ARHGEF12, DDI2, KLHDC10, GZF1, BRAF, CDK13, UBE3C, CAMSAP1, ZNF24, DIS3, AFF4, ZBTB11, THAP12, DNM1L, CPD, NSD1,
USP12, KAT6A, FAM199X, ZNF106, ICE1, RCOR1, RALGAPB, FAM20B, CELF1, UHMK1, LRRC58, ZBTB41, CDYL, RC3H2, BCLAF1, CRKL, MOAP1, TCF20, MORC3, USP9X, VPS41, CSNK2A2, POLR2B, ADNP, UBE3A,
SNIP1, IPO7, JMY, TNPO1, G3BP2, TCAF1, SOCS7, SBNO1, TTC3, TMEM245, SND1, RAB3GAP2, LRPPRC, CEP192, SETX, PCNX1, PLEKHA8, RBM12, AKAP11, ZBED6, TRIP12, EIF5, PIK3C2A, FYTTD1, TMED8,
ATP6V1H, GABPA, TOPORS, SCYL2, STAG1, SEPTIN10, ZNF623, HIPK1, SAR1A, CHD8, INO80, KIDINS220, MIOS, TRIM33, OSBPL3, YAP1, GCC1, RYBP, RNMT, VWA8, ZC3H11A, GATC, SNX25, PCF11, AHCTF1,
TSPYL1, RANBP6, RPS3A, MYCBP2, CPNE3, SMCR8, CDC14B, PSME4, TPT1, MOB1A, KIAA1143, EIF4B, APPL1, TPP2, NAB1, MED13, PIKFYVE, AP1G1, UBR1, ARHGAP35, ZBTB6, PPP1R15B, MAPK1, FBXO45, CDK12,
NIN, EXOC5, GAPVD1, CUL4B, RABEP1, WIPI2, ETF1, SENP6, DYNC1H1, AASDH, ALKBH5, RP11-632K20.7, OPA1, ZNF146, SLC30A1, BAZ1A, DHX9, DIDO1, RFC1, MAP3K4, MSH3, MAP3K7, SEPTIN7, IRF2BP2, FMR1,
MATCAP2, LRCH1, CUL3, RB1CC1, BTAF1, ZKSCAN4, FNIP1, HOMER1, PCMTD2, TFAM, SS18L1, ZNG1B, MAP3K2, PIK3CA, SPATA31H1, ACAP2, TRIP11, SPAST, LRP11, ZSCAN29, AGFG1, CRK, UBE4A, MFHAS1, ATMIN,
LATS1, ZNF878, PHTF2, KDM5A, FOXK1, XPO1, RPS6KA3, STT3B, WAPL, COPB1, TCFL5, PDS5A, SMU1, GTF2I, EPC2, ZNF236, SETD3, FANCM, YTHDF1, ARHGAP5, PPIL4, UBN2, TOP2B, KIF1B, HSF2,
PCYOX1, UBXN7, MARK3, YWHAG, SCAF8, ZNF770, UTP14C, PPP2CA, TNPO3, ARL13B, ZSCAN21, FRS2, RRN3, RPL26, FOXN2, SLC7A6, MAN1A2, PPFIA1, OTULIN, ZKSCAN5, VIRMA, SLC25A36, NOTCH2, NCKAP1, WDR47,
BRD10, CNOT6, ZNF263, CLTC, KCNT1, TYW1, ATXN1L, AGGF1, PTPN11, TOMM70, SAV1, CUL4A, GAS2L3, TXNRD3, SMAD5, MFN1, CHD6, RANBP9, CHD1, CSNK1A1, RPL5, PKP4, WDR26, PLLP, KRIT1,
PALS2, LTN1, PAFAH1B1, EIF2A, FBXO33, NUP133, IGSF9B, FBXO30, ZNF324, RPS7, ENC1, BAZ1B, CBX8, NIPBL, ZNF318, EIF2S3, TRRAP, PALS1, RPS18, NKIRAS1, ZFX, NBAS, DDX3X, UBA6, SAMD8
